abnormal inferior olivary complex morphology
Mus musculus, Mouse Genome Informatics, Mammalian Phenotype annotations of single-gene genotypes

any structural anomaly in the capsule-shaped structure in the ventral medulla located just lateral and dorsal to the medullary pyramids; neurons in the inferior olivary nucleus are the source of climbing fiber input to the cerebellar cortex and have been implicated in various functions, such as learning and timing of movements

Identifier: MP:0003684
Synonyms: abnormal inferior olivary nucleus morphology; abnormal inferior olive morphology; abnormal oliva morphology
Parent terms: is a abnormal medulla oblongata morphology

Genes whose perturbation gives this phenotype (7):
- Cbll: Cbll<Tg(Alb-KL)7-2Mhos>/Cbll<Tg(Alb-KL)7-2Mhos> PMID:16039563
- hpc (hyperspiny Purkinje cell): hpc/hpc PMID:12106375
- Kif2a (kinesin family member 2A): Kif2a<tm1Noh>/Kif2a<tm1Noh> PMID:12887924
- Olig3 (oligodendrocyte transcription factor 3): Olig3<tm1Qiu>/Olig3<tm1Qiu> PMID:18829970
- Pou4f1 (POU domain, class 4, transcription factor 1): Pou4f1<tm1Rsd>/Pou4f1<tm1Rsd> PMID:8955272
- Rora (RAR-related orphan receptor alpha): Rora<sg>/Rora<sg> PMID:2231177; Rora<sg>/Rora<+> PMID:1511513
- tip (tippy): tip/tip PMID:25626522
